C-33 A
Homo sapiens, Harmonizome dataset Klijn et al., Nat. Biotechnol., 2015 Cell Line Gene Expression Profiles

Set type: cell line
Association: gene-cell line associations by differential expression of gene across cell lines
Measurement: gene expression by RNA-seq

High expression (1312):
SNX3, AFG1L, TAF12, ZSCAN5A, DHX34, POLR2E, RCC1, CDPF1, MRTO4, CCDC106, MGC27345, ID3, RPL22L1, DNAJC8, ELOA, PRICKLE1, NOL9, ZNF593, TMEM259, CNN2, SLIT2, MRPL28, CTRL, METTL2B, ZFP64,
RBM28, KPTN, LIN7B, HSPA8, SNORD23, ZNF786, PPP1R8, UTP14A, NEIL2, GRWD1, PGAM5, C19orf48P, GPN2, AFG2B, ZNF584, ZNF239, FIZ1, DDX39B, NAT14, TIMCC, ATP6V1G2-DDX39B, BCL2L12, SDHB, EXOSC2, POTEF,
TIMM21, PTBP1, TSEN34, VCF2, VTA1, NELFCD, ELOA-AS1, C19orf73, APBB2, MIR1915HG, SKIDA1, PSMA7, ALDH7A1, CAMK1, CYB5D1, RABEPK, RAPGEF2, C2orf69, ARL4A, GID4, TMUB1, UBE2V1, ZSCAN5B, ZNF837, SNHG9,
MTG2, GFOD2, ATP5F1A, PDCD11, RUVBL2, PRPF31, TRNAU1AP, ALKBH2, TXNL4A, PMPCA, PTDSS2, YTHDF2, SAE1, MIR2277, ZNF608, MRGBP, MRM3, PRRT2, MTFR1L, POMGNT2, SERTAD1, CUEDC2, LOC284009, C1QBP, DHX30,
PEDS1-UBE2V1, METTL2A, CCNJ, CKS2, TMEM88, SPATA2L, USP7, SENP3, MEN1, HABP4, NUDCD2, PAQR7, PARD6G-AS1, HSPD1, SNRNP40, DRC3, ZNF771, RPL17, CHEK2, TUFM, MIMS1, TUSC2, LETM1, SPRY1, CCT7,
ADSL, ID2, FAM151B, PIERCE1, SNORA65, SLC66A2, PHAX, AIFM1, EMC6, RAB34, HNRNPC, MED16, HDHD5, KLHL18, CTU1, WLS, PDCD2, RRP9, CENPV, RPL11, MIR621, STOML2, ITSN1, ODC1, U2AF2,
SNORD88C, CBARP, NOP10, HACE1, IMP4, KIAA0825, XPNPEP3, LOC389906, ALKBH4, POLR1C, KDM1A, AIRIM, TOMM22, HSPA12B, ARIH2, ZNF286B, CD2BP2, GEMIN5, TSNAXIP1, RPS3A, CD320, PWP2, ZSWIM7, MDH1B, ADGRG6,
PARD6A, WTIP, NEK4, NR2C1, BTBD1, GRIN3B, NR2F1, PHF13, LHB, ZNF8, ZNF446, POLR1E, WDR18, MRPS27, POLR2H, TIMM8A, R3HDM4, PRMT1, UBE2MP1, UBA1, MCAT, ASPNAT, SLC25A15, LSM14B, NDUFA6-DT,
ATP5MK, ATAD3B, SNORD55, NME4, SEC24B-AS1, FBXO15, RPL17-C18orf32, SRSF4, CCDC137, HAUS1, MRPL19, METTL16, PIGL, TP53TG5, WDR77, PPP1R10, INTS14, TRMT44, RPS21, SLMO2-ATP5E, LAGE3P1, PHLPP1, CCNB1, SIX5, DFFA,
ADAM11, REEP2, TXNL1, TBX1, EIF4E3, ZNF432, NAA10, SLC25A17, LOC100129215, NAA38, RPAIN, TTL, SPRN, NPM3, ATPAF2, FOXO3B, HNRNPM, TOP3A, MIR943, BCAT2, SAXO6, SERHL, EPN2, PEMT, OTUD3,
RPS19BP1, RAP1B, RABL2B, MLLT10, GCSH, LINC01816, RAD51B, MIR4721, OGG1, STEEP1, LOC730098, EIF5A, AUNIP, ZC3HC1, UBE2M, SMO, RPA2, PHLPP2, CNBD2, TPTE2P5, ERVK3-1, USP46, SNAPC4, NUP188, SNORD35B,
SNORD34, ZNF589, POLR2D, SF3B3, GRPEL1, NDUFAB1, GBE1, SNORA16A, SNORA67, ARB2A, TRMU, ALKBH5, RPL9, CCT3, MCTP1, MRI1, SNHG10, DIMT1, NDUFC1, ZNF324B, ELP5, UBE3C, TMA7, MCRS1, COQ8B,
IDI2, GFER, TPD52L2, ATP5F1E, CRK, PES1, FBXO31, B9D1, RAB11FIP3, MRPS26, PFDN4, SLIRP, PRMT5-AS1, RBM19, SNORA50C, NUDC, ADAT3, DNAJA1, SLC6A16, KIF9, ROPN1L, GMEB1, THOC5, SNORD33, EBNA1BP2,
LOC284600, SELENOW, WDR75, SNORD99, ILKAP, RGS5, CITED2, ZNF286A, ZNF674-AS1, TXN2, DYNLL1, SNRNP25, PHF23, PPID, NT5C2, CDC34, LOC100506634, HSP90AB3P, BACH2, GPATCH3, RPL18, ZNF775, DCAF16, SNORD88B, HILPDA,
PPA2, TMLHE, DHRS11, TAF4, PRMT5, NOL10, RPL29, TOMM5, RPS11, UQCR11, EXOG, NEBL, IMPDH1, SYS1-DBNDD2, LRRC28, ANTKMT, AKT1S1, EIF5AL1, MAP6D1, CNOT3, ZNF114, CCDC86, AKAP6, XRCC6, STIP1,
NOP16, RRP7A, UBE2S, SPAG7, RRP1B, C16orf46, POLRMT, TERT, RABL2A, GALNT11, LOC100505771, SFXN1, NPAS1, NAA15, GART, FUZ, PAXIP1, GPX4, TMEM222, DBNDD2, SGTA, NDUFA3, ADH5, DNAJA3, RNF8,
PAM16, SNHG3, RPP40, DDX46, ADM5, SNORD58A, WDR73, COL5A2, CSTF3, ZNF74, AKIRIN1, MRPL41, PPP2R5D, LOC729162, SENP3-EIF4A1, ZNF581, OGFR, FAM156A, PAFAH1B3, GTF2H2C, BCORL1, SCAND2P, GYS1, TRMT112, ARMC2,
UNC119B, ME2, PITHD1, SMNDC1, DFFB, LOC401010, SNORD37, SRR, MON1A, GDPD1, TUBD1, RPS15, SPATA33, DNAJC9-AS1, PRELID3B, DHX33, WDR5, ZMYM4, TOB2, MUSTN1, SHQ1, LOC100288162, QRICH1, ARF5, MIR1226,
CPT1C, PRR19, RPS5, PACRGL, EIF3I, OTUB1, CIAPIN1, LLGL1, NDUFB10, NELFA, CFAP36, NME1-NME2, KBTBD4, ZSWIM1, MGC72080, MIR4695, ZNF580, CFAP210, NDUFB6, SNHG4, POLR1G, NARS1, HIGD1B, GADD45GIP1, FBXO44,
DPH7, STRADA, PRSS12, GET3, IP6K1, NUP62, LOC100130856, PARD6G, KLHL23, ANKRD13B, MARCHF5, ATG4B, SMIM11, ZFHX2, ATG10, RPP38-DT, H2AC20, SKA1, DBF4B, MORN4, SNORD65, TRIM28, DNAAF4, RPL23AP7, KIF22,
NTAN1, C19orf25, UTP20, MRPL55, C11ORF48, POLR2F, LINC00641, PSPN, ZNF689, MTFMT, TSR1, KCNN1, MRPL50, HMGN4, TCEA2, NUS1, GTF3C6, RDH13, NIP7, JPT1, DEF8, PSMB5, SLC25A3, METTL8, ZNF37A,
SRRM1, NCOR1, PDCD2L, CEP78, HEATR3, SNORD49A, TUBB1, A1BG, FASTKD4, PHOSPHO2-KLHL23, FBXO6, HSD17B1, ZNF778, ZCCHC2, GLRX3, NKAP, MED17, H2BC13, SERHL2, MED14, HSPA4, POLR1B, PRR7, FAM169A, MED31,
LOC100129534, RPUSD4, DANCR, GNB1L, NME1, SNORA61, CLPX, GTPBP6, ATP6V1F, ARIH2OS, ZBTB40, ZFP30, METAP2, RND2, SNORA10, AURKC, CYFIP1, SHMT1, ZNF407, CCNF, ENTR1, EID2, LYPLA2, UBTF, TMEM70,
C19orf53, FAAP20, ZNF341, SNORD83A, HNRNPU, KTN1-AS1, MED9, RNF2, AURKAIP1, CCDC124, HNRNPK, CTDP1, CBFB, UBE2C, SOX4, MYO1C, POFUT3, ZMYND10, GSTA4, CNNM2, ERCC1, TMEM150A, HSP90AB1, SNORA17A, PRPF4,
MRPS12, SURF6, THAP3, SNRNP70, DPCD, SMKR1, FTSJ3, WDR82, ZSCAN22, PDCD5, MRPL44, KHDRBS1, SLC25A33, DPH2, LYRM9, SNORA57, UQCRFS1, ZNF749, RPL23A, NOC2L, UBFD1, CNOT9, WDR33, GAR1, C1orf174,
MZT2A, CCAR2, NARS2, MIR573, PFAS, STK36, NABP2, GATC, TXLNA, SLX4, ACTR5, MATK, LRRC73, DRG1, RRN3, ZNF205-AS1, ZNF282, NDUFS3, DDOST, CERS1, SAMD15, RNF40, SUPT16H, SPARCL1, TMEM177,
ATP5F1B, PIAS2, TAMM41, HYAL2, RHOA, DECR2, NKIRAS1, UBC, WASH7P, RPL23AP82, MRPS23, MRPS16, PHF5A, ZFP69B, FAM234B, NOM1, DDX19A, NOC3L, TEDC2, ALYREF, HSPBP1, DDX31, PDZD4, CDK12, RPGRIP1L,
ATP5F1D, BOLA3-DT, DNAAF2, PNO1, MIR4749, ACP4, TLL2, MRPS15, SAMD1, SERBP1, ZNF276, PPP1CC, RUVBL1, AMZ2P1, MCRIP2, NHP2, CCN2, TRAP1, IMPDH2, TRAPPC4, RBM14-RBM4, EMC8, ZNF473, ANAPC10, ZNF746,
ID2-AS1, NT5C3B, POLR2B, NUP43, IFT54, SRSF9, LARS2, ATP6V0E2, ENTPD1, HSPA1L, LINC01311, CLBA1, NUP88, DLX2, PUDP, LINC00339, PRKAR2A, ELAVL1, WDR3, VPS33A, INO80E, MIR4700, B3GNT1, TADA3, MCRIP1,
TMEM161A, RRP1, RPF2, MAP7D2, NOSIP, DCTD, SNRPF, USP9X, INAFM1, ZNF444, GARIN1A, NCOA5, LOC100287944, MEIS3, THAP4, GNG13, CRLF3, APOO, OIP5, DOCK3, SUPV3L1, UTP18, IPO4, ALDH1B1, SNORA7A,
RPL28, GRHPR, ERICH6, ZNF346, PCGF6, FEM1A, MRPS17, RBM15B, LMNB2, GLI1, HNRNPL, FGFBP3, KIF9-AS1, NPIPA2, REXO4, GDF1, DHODH, RNFT1, XRCC2, ZDHHC18, PLK1, DRG2, NAF1, LOC100506472, RPL7L1,
LRWD1, UCKL1, PSMD12, RCC1L, ABHD17A, EGR1, AAMP, ABCF2, RNF187, HP1BP3, EIF4A1, KBTBD6, TOM1L2, DBN1, MAIP1, MEIOB, PSMD5, VPS9D1-AS1, TTC28-AS1, KIF28P, KARS1, MED18, DIXDC1, KDM5C, C4orf46,
PTOV1, POLN, NPIPA3, WRAP53, PSPC1, ACTR3B, HDGFL2, ZNF699, ANKRD16, NAB2, PIANP, MIR647, BCO2, C5orf24, ABI2, LRFN1, JOSD2, GTF3C4, LRPPRC, TMEM266, PSMB6, ZNF512B, UQCRC1, AFG2A, EMC1,
RPS4X, SCG2, MYPOP, SAXO2, SEC23A, ADRM1, ZNF232, RAB6B, GRSF1, SCO2, PRELID1, PPHLN1, R3HDM1, KIAA1143, RFXAP, AOC2, VMA21, CCDC13, GPR3, TTLL9, NOL12, BCL7C, ARHGEF10, DCUN1D5, SUFU,
SSNA1, RPS6KB1, UQCC5, RIBC1, RANBP1, LOC100506730, PPIL6, MCTS2, TXNDC17, FANCC, LOC100505942, NUCLEOLIN, HSCB, ASIC1, EID3, ZNF620, LSM2, MRPL34, PMS2, ZNF326, ZNF483, ADPRS, FDXACB1, DCAKD, ZNF587B,
CEND1, LRBA, PM20D2, MYG1, ZNF664, MTG1, WDR46, NDUFA6, COPRS, CXXC1, KIF7, ZNF2, ADSS1, CFAP298, RBM27, TEAD4, USP2-AS1, ZNF852, NDUFS1, SLC43A2, TMEM160, NUP98, FGD6, SPEF1, CAPZB,
SNORD35A, MIR4292, DIDO1, TMCC1-DT, GNPDA1, ZYG11B, CDC42, ZNF573, GXYLT1, MIR4745, PDCL3, ZNF713, LSM10, IFT88, ASCC1, MAPK12, LRRC20, SLC68A1, MRPL20, CLUH, DHX57, VASH1, CC2D2B, ZNF497, CHMP7,
QTRT2, SNU13, ANP32AP1, NEURL4, AGBL2, CBY1, ALDH18A1, PPFIA3, TCP1, USP6, ASPHD1, SNORA17B, PIGF, CORT, TSPAN33, TAOK2, SIRT4, HSPE1, RFK, SPRYD4, TSEN54, ENTPD1-AS1, SNORA24, BCAS4, TSFM,
CHCHD4, PTCH2, UBE2G1, COPS7B, DNAJA2, PANK4, MTHFD2L, SLC30A4, ARHGAP19, MIR3656, DYNC2I2, JPH3, ZC3H4, ASMTL, BCL2L2-PABPN1, ZNF770, ALDH4A1, FBXL16, PABPN1, RSL1D1, YTHDF1, NOP14, CCT2, CCDC74A, RPL18A,
POLE3, ZNF543, FAM174C, COQ9, CARM1, TACO1, ING5, LSM7, RAMAC, TWNK, BAP1, RPP38, UNC45A, NOCT, LOC100506458, EDC4, MSL3, TIA1, BBS5, CDK4, INTU, FNDC8, ACIN1, URB2, MRPL37,
ST6GALNAC6, UCKL1-AS1, TCFL5, CBLL1, LTBP4, PELP1, YDJC, FXN, SNORD58B, EIF1AX, GEMIN7, EXOSC4, GOLGA2P7, WRAP73, ZFAND4, ZNF335, MECR, ERCC3, TAB1, RP9P, FBXO10, BRSK2, SFXN4, RRP7BP, DAZAP1,
SEC23IP, GLRX5, LOC100506235, BCCIP, MAPK8IP1, SPAST, SRSF1, POP7, HSPE1-MOB4, PUS1, SMAD4, HEATR1, B3GNT4, GTF3A, LOC646471, NIPSNAP1, ARL10, RPS28, SMARCD3, RWDD4, TARBP2, DYNC2H1, KNOP1, MDN1, MIR4754,
LOC100507395, SAFB2, FECH, KIF5A, SURF2, VPS37D, PRKX, GEMIN6, TMED6, RPL35, MTMR4, FDX1, NRAV, LSM12, ELOF1, KLF16, LOC100507131, ARHGAP19-SLIT1, STK4, ABT1, CSNK2A1, SRP54-AS1, BRAT1, POLR3A, APTX,
NBPF3, PDF, SNRPG, MRPL42, CASC2, IGF2BP1, MRPL21, USP10, KIAA1191, SNORA18, COPS9, TSLIG3B, FBXO36, CRSP8P, TMPRSS6, LDHAL6A, HSPA9, SF3A1, HOMER1, AKR7A2, SNORA32, GTF2A2, SNORD96A, STX10, WBP11P1,
ENTREP3, SELENON, CRIPAK, EXOSC3, LOC642423, PDE4D, ZSCAN2, SLC25A12, LRRC27, GNPNAT1, MIR4453HG, ERF, DZANK1, PRDX2, PTGDR2, SNORD57, SNORD49B, HSPA1B, BRICD5, NIFK, DPH3P1, SF3A3, SNORD43, DEPDC1B, MT-TM,
ZNF436, RPRD1A, HSDL2-AS1, C15orf61, MIS18A, DTWD2, HTR7P1, AHSA1, SRRD, EIF2B4, MICOS10, RFXANK, MSI1, LOC100506469, PPM1E, HMBS, MRPS18C, BMS1, SNORD58C, STAU1, RPL13AP5, POLG2, CTXN1, SNORD50B, SMIM26,
UBE2D1, CFAP206, CHTOP, PRPF8, ZNF436-AS1, EIF4G2, NOP2, LOC440300, MRPL46, PI4KAP2, CHCHD1, PPP2R1A, TIMM22, SFPQ, KLHL17, PRX, SCAMP4, CHCHD6, PPP4C, RTCB, PUS3, ZDHHC23, PNPLA6, SNORD32A, COX7A2,
PCBP1-AS1, TPM2, MTCH2, ZNF30, MIR1291, SNORD52, XKR8, ATXN7L2, EEF1A1, CNP, HDDC2, SNORA72, STAG3L2, POLDIP3, ZNF668, MAD2L1, SLC25A19, SEC22C, DHDDS, KLHDC4, ZC3H12B, SMAD9, NAE1, CSPG5, CDKL3,
MRAP, PPRC1, CSNK1G1, PIGY, TATDN2, VARS2, CROCCP2, ASMTL-AS1, SLC25A51, XPO1, CCZ1B, PCBP1, SPRTN, SRRM5, SEC61A2, LOC100506114, EIF4E, ATP11A, RRP36, SNORA3B, SLC35G1, R3HCC1, NDUFB7, POLR3H, WRNIP1,
SNUPN, NLGN3, NDUFB8, CDC123, C1orf53, GTSE1, MRPS11, HNRNPR, ZGLP1, SCO1, WDR43, RPIA, ZNF428, MIR1914, CENPH, MIR937, PSMG4, DOHH, OSBPL10, GNRHR2, STAB2, RPS9, RPP14, MAP3K14-AS1, ZNF579,
CCT4, CACNA2D2, DUS2, RAB33B, CDAN1, SNORD12B, CCDC117, MXD3, VHL, PIMREG, ELOB, SNORD20, MED12L, LOC100129550, IL17RD, TBL1X, PAXIP1-AS2, ZNF670-ZNF695, LINC02693, SETD4, SYDE2, LOC171391, RPL27A, DDX3X, DNAAF5,
KLRG1, THAP1, MGARP, P2RY11, ZNF777, SCAP, NKAIN1, MAK, PRPSAP2, TMEM145, PHB1, YBX1, PAGR1, LOC100293704, AXIN1, GTF3C1, ETF1, IPO11, LOC654342, RPS6KL1, LOC100130987, SLC19A1, CLPP, RPLP1, NXF1,
ORC6, C10orf95-AS1, DPF1, RFWD3, GID8, MEGF11, MSH4, OPN1SW, HP11026, RNF25, ICA1L, AGO1

Low expression (301):
COIL, HEATR4, ERCC5, H2BC12, ACAP2, GOLGA5, DLG1, TAS2R68P, OXR1, RIOK3, EIF2D, APPL1, CTSO, ACCS, LRRCC1, OPA1, LINC00667, SLC25A45, RICTOR, TRIM38, BIVM-ERCC5, CALM1, ERMP1, CFAP20DC, TRAF3IP2,
ARID1A, SLC12A8, PLSCR1, ZNF100, WIPI1, SMARCA2, TCEAL8, PNPO, RPS10P7, ATP13A3, SNHG28, RGS3, ODR4, FAM167B, TRIP11, ITPRID2, SPATC1L, THEM4, CPEB2, DNAJC3, MT1F, LINC01176, ARHGAP42, PIR, DEPP1,
ELF4, LURAP1L, DNASE1L1, PIR-FIGF, DNAJC10, PPP1R3B, IQGAP1, NAT1, B3GAT2, LOC100505716, MELTF-AS1, SLC67A1-AS, CREBRF, BDH1, LYPD3, EXOC1, CASP8, ZNF441, EIF2AK3, ARHGEF19, LAMA2, ZNF616, ASB14, SERPINB1, PPP1R12A,
TAGLN2, DNAH11, IL17RE, UGP2, GPD2, PCTP, CSGALNACT1, IFNGR2, ATP2B4, IL6R, CFAP45, CSRP1, RASA4CP, TRANK1, KIAA1217, GK, STAT5B, SMAP1, MYD88, ARHGAP18, C1RL, CDCA7L, DMC1, YPEL3, TNFRSF1A,
SLC5A10, STAMBPL1, ABCA5, TRIM6-TRIM34, MAST4, VDR, ANTXR2, PARP6, SENP5, ERLEC1, OSGIN1, OS9, AIFM2, MXD1, PTER, COG3, TM9SF2, UBB, CDK6, AMPD3, CAMK2D, LMO7, FBXL3, GPHRA, WBP2,
SLC67A1, RNASEL, ALPK1, SLC7A11-AS1, TOB2P1, ITPR3, ZNF223, PLEKHG6, TRIM34, TMX4, SP100, C1RL-AS1, CDKN1A, NR3C2, ITPKB, EIF2AK1, SH3TC1, ADIRF-AS1, RAPSN, CATSPERH, GLMP, ACVR1C, PEAR1, SEL1L, COPA,
IFIH1, HCLS1, SULT1A2, PFKP, LOC100129046, EHHADH-AS1, LPIN3, ISG20, SUSD1, SLC7A11, SPATA6L, DDX60, SUCLA2, SNX13, DDC, PIGC, SEPTIN9, ZNF808, ERGIC2, COMMD10, NLRX1, HPS3, UBALD2, C3orf52, FMO4,
BRD10, ATXN1, BLZF1, BATF2, ADIPOR1, TMEM59, POLD4, KLHL26, BTG1, OSBP, FRG1BP, GRAMD2B, ALPK3, MSH2, TLE3, VPS50, EHHADH, HTATIP2, IFI27L2, FZD6, LMBRD1, LOC100506746, GPNMB, TAOK3, CIRBP,
STAT4, LINC00847, GAB3, GSAP, LAMP2, LOC100134091, HIVEP2, ITM2B, LPP-AS2, DORIP1, TAPBPL, UFL1, SKIC3, TASOR, ACSS2, TMEM106A, CERT1, ZNF701, MAFG, PRECSIT, DGKE, MPZ, LOC100129104, PAK2, MYH9,
HMMR, CAPS2, MLKL, CASP4, ANKZF1, DYDC2, H4C16, ZNF284, RHOBTB1, OXCT1, IL1RAP, SLCO3A1, JAK1, PLAUR, H2AJ, TP53BP2, ARHGEF37, KCNJ5-AS1, CCDC50, AHCYL1, AHR, S100A11, PYROXD2, RASSF5, GOLGB1,
ZNF619, CNOT12, CYB5R4, FAM111A, RNF32-DT, PRR15L, NQO1, UHRF2, PRSS36, ZNF700, ZHX2, ARID5B, SUN2, SLC25A46, ZNF836, CHN2, VIRMA, OAS1, TUBA4A, BOD1L1, ALCAM, PSMB8, TMEM44-AS1, FAS, PLB1,
FCHSD1, ZNF493, TAS2R19, SLU7, LOC100289097, PSD3, TAB3, CCDC9B, PPP3CA, HHEX, ZNF431, CEP57, SYCE1L, PLEKHM2, RNF168, HBP1, TESMIN, NHS, EML2-AS1, UCHL3, LAMP1, PPP3CA-DT, INPP1, PTGS1, GSDMD,
UTP14C
